Set: psen1
Species: Homo sapiens
Database: Harmonizome dataset GeneRIF Biological Term Annotations
Description: presenilin 1. Alzheimer's disease (AD) patients with an inherited form of the disease carry mutations in the presenilin proteins (PSEN1; PSEN2) or in the amyloid precursor protein (APP). These disease-linked mutations result in increased production of the longer form of amyloid-beta (main component of amyloid deposits found in AD brains). Presenilins are postulated to regulate APP processing through their effects on gamma-secretase, an enzyme that cleaves APP. Also, it is thought that the presenilins are involved in the cleavage of the Notch receptor, such that they either directly regulate gamma-secretase activity or themselves are protease enzymes. Several alternatively spliced transcript variants encoding different isoforms have been identified for this gene, the full-length nature of only some have been determined. [provided by RefSeq, Aug 2008] (NCBI Entrez Gene Database, 5663)
Set type: biological term
Association: gene-biological term associations from literature-supported statements describing functions of genes
Measurement: association by literature curation

Genes (10):
- APP (amyloid beta precursor protein)
- BACE1 (beta-secretase 1)
- CTSD (cathepsin D)
- GRN (granulin precursor)
- MAPT (microtubule associated protein tau)
- MAT2A (methionine adenosyltransferase 2A)
- NCSTN (nicastrin)
- PSEN1 (presenilin 1)
- PSEN2 (presenilin 2)
- PSENEN (presenilin enhancer, gamma-secretase subunit)
